# Pulmonary capillary hemangiomatosis

Organism: Homo sapiens
Source: Orphanet rare diseases and associated genes

Associated genes (1):
- EIF2AK4 (eukaryotic translation initiation factor 2 alpha kinase 4): disease-causing germline mutation(s) (loss of function), PMID:24135949

Identifier: ORPHA:199241
Parent terms: is a Pulmonary veno-occlusive disease and/or pulmonary capillary hemangiomatosis
